Organism: Homo sapiens
Source: DGIdb

Targets (6):
- KCNA5 (potassium voltage-gated channel subfamily A member 5): blocker; ChEMBL
- KCNJ5 (potassium inwardly rectifying channel subfamily J member 5): blocker; ChEMBL
- KCNJ3 (potassium inwardly rectifying channel subfamily J member 3): blocker; ChEMBL
- SCN5A (sodium voltage-gated channel alpha subunit 5): blocker; ChEMBL
- KCND3 (potassium voltage-gated channel subfamily D member 3): blocker; ChEMBL
- KCNH2 (potassium voltage-gated channel subfamily H member 2): blocker; ChEMBL

Compound: VERNAKALANT HYDROCHLORIDE
